Organism: Homo sapiens
Source: Enrichr library Enrichr Users Contributed Lists 2020
Set type: gene lists contributed by users
Resource: https://maayanlab.cloud/Enrichr

Genes (242):
B2M, GLIPR2, FGG, TNC, ZFYVE21, SERPINA10, RAB4A, OSBPL11, CFAP97, PAFAH1B3, ECH1, GMEB1, SVIL, SH3BGRL, RAB12, DEPDC7, SYNM, RNF220, CYP2S1, ACOT2, EPHB4, PTMS, FSD1L, ITFG1, RMND5A,
RETSAT, CYP2E1, CHMP5, RCOR3, PPP1R12A, TUBA8, MAST2, NEMP1, C9, PYURF, DTD1, NUCKS1, GPHRB, BLVRB, TM6SF2, NKIRAS2, PALLD, RPL30, CRYAB, LTBP2, UFM1, CARHSP1, RBM3, RSU1, PPOX,
ABCC2, DECR2, PATL1, MYL6, GRB14, DENR, USP46, ACTA2, MMP8, CAND2, SAPCD2, NEXN, GPR107, PDK4, KIF21B, ABCD3, FLI1, FOXRED1, CIRBP, LZIC, MYO5B, MYLK, MRPS12, CCDC91, PHOSPHO1,
RPLP1, HMGN5, EPHX2, ANP32A, ANKMY2, RAD51D, NF2, SMS, DACT3, SPINK1, BASP1, NFIB, ZNF740, THRAP3, PGRMC2, SYNPO2, DNAJC8, NGDN, BRAF, CSRP2, SPARCL1, PNN, WDR45, ORM2, URI1,
AKT1S1, RAD9A, RHOA, SNCG, BANF1, ANK1, RBM25, EIF3G, UBE2C, RPS15, ELL, RPS21, EVL, TESK2, SPAG5, TMEM192, NIPA1, POR, APBB2, PTPRE, PIK3CA, COX6C, TMEM160, STARD3NL, ABCG8,
HSPB8, GPI, DPP8, ABCG5, TOMM7, ACOT1, ALG9, FGB, CTIF, CLRN3, GSTK1, CTSV, SKIL, NSA2, DPH5, SLC25A46, TUBB2B, SMTN, AP1S2, SMAD4, MAEA, CYLD, RALBP1, BRD9, GPHRA,
PITPNM1, MBL2, SAE1, ULK3, PLIN4, PPIF, SERPINA6, YY1, FOXP1, CCK, DIMT1, THBS1, PHYH, PGM3, ANP32CP, ORM1, RAB6B, AGAP2, NDST1, PHF10, HSD11B1, UBE2G1, SLC1A5, RNASE4, CIAPIN1,
GPAM, DNAJA4, AVPR1B, SNIP1, HSPB6, LRRC8B, APBA3, TRPV3, GSTM3, ASF1B, ASF1A, ALB, APCS, HDAC6, PPP1R14D, TCOF1, HMBOX1, CPT2, ACOT4, TMEM201, LYAR, MANBAL, MADD, BECN1, SRR,
MRPS17, ACYP2, PRIM1, PXDC1, DES, TNFAIP3, PPM1G, SAA4, SRP9, TOPORS, TMT1B, HPGD, SQLE, HDHD2, SLMAP, CTSL, CSRP1, STAT2, AMER1, GPATCH2, OLFM4, CTNNAL1, PCP4L1, FER, HSD17B4,
AGPAT1, PBK, KRT1, PTMA, MYO3B, KTI12, RTN3, POPDC1, QPCTL, ABHD2, WDR18, MRPL30, PAPLN, CRMP1, POLR1B, DHRS1, HNRNPA0

Set: PHD1 KO effects in intestine
